Set: MP_ABNORMAL_TOOTH_NUMBER
Species: Mus musculus
Database: MSigDB 2026.2.Mm, Mammalian Phenotype Ontology
Description: anomaly in the number of the bony structures of the upper and lower jaws used in mastication
Exact source: MP:0030611

Members (53):
- Acvr2a (activin receptor IIA)
- Amelx (amelogenin, X-linked)
- Ascl5 (achaete-scute family bHLH transcription factor 5)
- B9d2 (B9 protein domain 2)
- Bcorl1 (BCL6 co-repressor-like 1)
- Bmp7 (bone morphogenetic protein 7)
- Cdon (cell adhesion associated, oncogene regulated)
- Crebbp (CREB binding protein)
- Csf1 (colony stimulating factor 1 (macrophage))
- Disp1 (dispatched RND transporter family member 1)
- Dmp1 (dentin matrix protein 1)
- Eda (ectodysplasin-A)
- Edar (ectodysplasin-A receptor)
- Edaradd (EDAR associated via death domain)
- Evc2 (EvC ciliary complex subunit 2)
- Fgfr2 (fibroblast growth factor receptor 2)
- Fos (Fos proto-oncogene, AP-1 transcription factor subunit)
- Fst (follistatin)
- Fuz (fuzzy planar cell polarity protein)
- Gli2 (GLI-Kruppel family member GLI2)
- Ift88 (intraflagellar transport 88)
- Inhba (inhibin beta-A)
- Lef1 (lymphoid enhancer binding factor 1)
- Lrp4 (low density lipoprotein receptor-related protein 4)
- Lrp6 (low density lipoprotein receptor-related protein 6)
- Lrrk1 (leucine-rich repeat kinase 1)
- Morc2a (microrchidia 2A)
- Msx1 (msh homeobox 1)
- Myzap (myocardial zonula adherens protein)
- Nfic (nuclear factor I/C)
- Nkx2-3 (NK2 homeobox 3)
- Npepps (aminopeptidase puromycin sensitive)
- Osr2 (odd-skipped related 2)
- Ostm1 (osteopetrosis associated transmembrane protein 1)
- Pax9 (paired box 9)
- Rps6ka3 (ribosomal protein S6 kinase A3)
- Satb2 (special AT-rich sequence binding protein 2)
- Slc6a3 (solute carrier family 6 (neurotransmitter transporter, dopamine), member 3)
- Snx10 (sorting nexin 10)
- Sostdc1 (sclerostin domain containing 1)
- Sp6 (trans-acting transcription factor 6)
- Spry2 (sprouty RTK signaling antagonist 2)
- Spry4 (sprouty RTK signaling antagonist 4)
- Src (src proto-oncogene, non-receptor tyrosine kinase)
- Tbx1 (T-box 1)
- Tcirg1 (T cell, immune regulator 1, ATPase, H+ transporting, lysosomal V0 protein A3)
- Tnfrsf11a (tumor necrosis factor receptor superfamily, member 11a, NFKB activator)
- Tnfsf11 (tumor necrosis factor (ligand) superfamily, member 11)
- Traf6 (TNF receptor-associated factor 6)
- Trp63 (transformation related protein 63)
- Vegfa (vascular endothelial growth factor A)
- Wnt10a (WNT family member 10A)
- Zzef1 (zinc finger, ZZ-type with EF hand domain 1)
